Ocular albinism
Homo sapiens, Human Phenotype Ontology gene annotations

An abnormal reduction in the amount of pigmentation (reduced or absent) of the iris and retina.

Identifier: HP:0001107
Synonyms: Absent pigmentation in the eye; Albinism, Ocular
Parent terms: is a Abnormal fundus morphology; is a Iris hypopigmentation

Genes with this phenotype in their diseases (29):
- AP3B1 (adaptor related protein complex 3 subunit beta 1): Hermansky-Pudlak syndrome 2 (OMIM:608233)
- CASZ1 (castor zinc finger 1): 1p36 deletion syndrome (ORPHA:1606, occasional)
- DTNBP1 (dystrobrevin binding protein 1): Hermansky-Pudlak syndrome 7 (OMIM:614076, 1/1)
- MMP23B (matrix metallopeptidase 23B): 1p36 deletion syndrome (ORPHA:1606, occasional)
- UBE4B (ubiquitination factor E4B): 1p36 deletion syndrome (ORPHA:1606, occasional)
- KCNAB2 (potassium voltage-gated channel subfamily A regulatory beta subunit 2): 1p36 deletion syndrome (ORPHA:1606, occasional)
- HPS6 (HPS6 biogenesis of lysosomal organelles complex 2 subunit 3): Hermansky-Pudlak syndrome 6 (OMIM:614075)
- EPG5 (ectopic P-granules 5 autophagy tethering factor): Vici syndrome (OMIM:242840)
- GPR143 (G protein-coupled receptor 143): X-linked recessive ocular albinism (ORPHA:54, very frequent); X-linked recessive ocular albinism (OMIM:300500, 29/29)
- HPS5 (HPS5 biogenesis of lysosomal organelles complex 2 subunit 2): Hermansky-Pudlak syndrome 5 (OMIM:614074, 1/1)
- SPEN (spen family transcriptional repressor): 1p36 deletion syndrome (ORPHA:1606, occasional)
- SLC45A2 (solute carrier family 45 member 2): Oculocutaneous albinism type 4 (ORPHA:79435, frequent)
- GABRD (gamma-aminobutyric acid type A receptor subunit delta): 1p36 deletion syndrome (ORPHA:1606, occasional)
- SOX10 (SRY-box transcription factor 10): Waardenburg syndrome type 2E (OMIM:611584, 1/1)
- HPS1 (HPS1 biogenesis of lysosomal organelles complex 3 subunit 1): Hermansky-Pudlak syndrome 1 (OMIM:203300)
- LYST (lysosomal trafficking regulator): Attenuated Chédiak-Higashi syndrome (ORPHA:352723, very frequent); Chediak-Higashi syndrome (OMIM:214500, 8/9)
- BLOC1S3 (biogenesis of lysosomal organelles complex 1 subunit 3): Hermansky-Pudlak syndrome 8 (OMIM:614077, 6/6)
- BLOC1S6 (biogenesis of lysosomal organelles complex 1 subunit 6): Hermansky-Pudlak syndrome 9 (OMIM:614171, 1/1)
- TYR (tyrosinase): oculocutaneous albinism type 1A (OMIM:203100); Oculocutaneous albinism type 1A (ORPHA:79431, very frequent)
- PDPN (podoplanin): 1p36 deletion syndrome (ORPHA:1606, occasional)
- RERE (arginine-glutamic acid dipeptide repeats): 1p36 deletion syndrome (ORPHA:1606, occasional)
- BLOC1S5 (biogenesis of lysosomal organelles complex 1 subunit 5): Hermansky-Pudlak syndrome 11 (OMIM:619172, 2/2)
- HPS4 (HPS4 biogenesis of lysosomal organelles complex 3 subunit 2): Hermansky-Pudlak syndrome 4 (OMIM:614073)
- LUZP1 (leucine zipper protein 1): 1p36 deletion syndrome (ORPHA:1606, occasional)
- PRKCZ (protein kinase C zeta): 1p36 deletion syndrome (ORPHA:1606, occasional)
- AP3D1 (adaptor related protein complex 3 subunit delta 1): Hermansky-Pudlak syndrome 10 (OMIM:617050, 1/1); Ocular albinism with late-onset sensorineural deafness (ORPHA:1000, very frequent); X-linked recessive ocular albinism (ORPHA:54, very frequent)
- SKI (SKI proto-oncogene): 1p36 deletion syndrome (ORPHA:1606, occasional)
- PRDM16 (PR/SET domain 16): 1p36 deletion syndrome (ORPHA:1606, occasional)
- HSPG2 (heparan sulfate proteoglycan 2): 1p36 deletion syndrome (ORPHA:1606, occasional)
